Mecillinam
Homo sapiens, DSigDB

Evidence: text mining of abstracts

Genes named with it (1):
- KSR1 (kinase suppressor of ras 1): PMID 20085420, 21815455, 24290770, 19943031, 21913487, 24252120
